nucleoside monophosphate biosynthetic process
Rattus norvegicus, Gene Ontology annotations

The chemical reactions and pathways resulting in the formation of a nucleoside monophosphate, a compound consisting of a nucleobase linked to a deoxyribose or ribose sugar esterified with phosphate on the sugar.

Identifier: GO:0009124
Synonyms: nucleoside monophosphate anabolism; nucleoside monophosphate biosynthesis; nucleoside monophosphate formation; nucleoside monophosphate synthesis
Parent terms: is a nucleoside monophosphate metabolic process; is a nucleoside phosphate biosynthetic process
Child terms with annotated genes: purine nucleoside monophosphate biosynthetic process (26); pyrimidine nucleoside monophosphate biosynthetic process (17); ribonucleoside monophosphate biosynthetic process (36); deoxyribonucleoside monophosphate biosynthetic process (11)
Aspect: biological process
Evidence codes: ISO sequence orthology

Genes annotated directly (1):
- Entpd8 (ectonucleoside triphosphate diphosphohydrolase 8): acts upstream of or within, ISO

Further genes annotated to more specific terms (45):
Ada, Adk, Adsl, Adss1, Adss2, Ampd1, Ampd2, Ampd3, Aprt, Atic, Cad, Cda, Dck, Dctd, Dguok, Dhodh, Dut, Gart, Gmps, Hprt1, Impdh1, Impdh2, Nudt2, Paics, Pfas,
Ppat, Prps1, Prps1l1, Prps1l3, Prps2, Rfk, Rfk-ps3, Rrm1, Rrm2, Shmt1, Tk1, Tk2, Tyms, Uck1, Uck2, Uckl1, Umps, Upp1, Upp2, Uprt
